CAROTID PLAQUE MAXIMUM AREA
Homo sapiens, Enrichr library GWAS Catalog 2025

Set type: genes mapped to variants associated with a trait
Resource: https://www.ebi.ac.uk/gwas

Genes (12):
MECR, ACP4, SHANK1, SLC22A5, SRSF4, GPR32, TMEM200B, IRF1, PTPRU, CLEC11A, CRPPA, LRRTM4
